arylamine N-acetyltransferase activity
Dictyostelium discoideum, Gene Ontology annotations

Catalysis of the reaction: acetyl-CoA + an arylamine = CoA + an N-acetylarylamine.

Identifier: GO:0004060
Parent terms: is a N-acetyltransferase activity
Aspect: molecular function
Evidence codes: IEA electronic annotation

Genes annotated directly (3):
- DDB_G0288503 (arylamine N-acetyltransferase family protein): enables, IEA
- DDB_G0288507 (arylamine N-acetyltransferase family protein): enables, IEA
- DDB_G0288509 (arylamine N-acetyltransferase family protein): enables, IEA
